Organism: Candida tropicalis MYA-3404
Source: Gene Ontology annotations
Aspect: biological process
Evidence codes: IEA electronic annotation

Genes annotated directly (1):
- HSP90 (Hsp90 family chaperone): acts upstream of or within, IEA

GO term: nuclear receptor-mediated steroid hormone signaling pathway
A nuclear receptor-mediated signaling pathway initiated by a steroid binding to an intracellular receptor of the nuclear receptor protein family, and ending with regulation of a downstream cellular process, e.g. transcription.
Identifier: GO:0030518
Synonyms: intracellular steroid hormone receptor signaling pathway
Parent terms: is a steroid hormone receptor signaling pathway; is a nuclear receptor-mediated signaling pathway
